Set: 17452630-Table2
Species: Homo sapiens
Database: Harmonizome dataset GeneSigDB Published Gene Signatures
Study: PMID:17452630
Link: http://genesigdb.org/genesigdb/signaturedetail.jsp?signatureId=17452630-Table2
Set type: PubMedID
Association: gene-PubMedID associations by PubMedID of publication reporting gene signature
Measurement: association by data aggregation

Genes (185):
PCBP2, ING3, STK38, ZMYND8, CDH12, TRIM4, SACK1D, RAB27A, RAB27B, CEP85, EXO5, MCM6, MCM3, RPS6KA5, SAMD9L, MAF, DUSP6, CDC7, GPKOW, ZNF672, RPS23, RSF1, HLTF, PACC1, KPNA2,
DLST, SEC14L1, PARP14, TCF19, SEMA6D, TP53BP2, ZDHHC13, PLSCR1, CCNB2, NEK2, GPBP1L1, PSMD12, PRDX1, ANP32B, SH3TC2, RBMX, FSCN2, BUB1, JAM3, SPRED2, ASB6, SUMO3, TRA2B, DCAF6, TOPBP1,
UBQLN1, CPZ, SRSF1, VRK2, STMN3, CENPW, NELFE, CHAF1B, PCNA, MANEA, AURKA, CCSAP, METTL18, TRIM13, RUBCN, MRPL50, WDR73, COMP, SNX3, BTAF1, CHORDC1, ATAD2, UQCR11, EPHA4, MRPL48,
CCNB1, SNAPC3, CBX1, TSC22D1, CKS2, TGFBRAP1, NUP160, TASOR2, MFSD2B, STOX2, ILF2, JMJD7, GMPS, HDAC2, ARL6IP6, SGO2, SRPK1, TUBB4B, IDE, PDGFA, FMOD, PTPRM, EIF4EBP2, CLNS1A, PTTG1,
CAND2, WBP1L, RAB6A, MELK, VPS36, U2AF1, HIF1AN, MRS2, SENP5, OGFRL1, DHX58, ESRP1, MLF1, ENPP3, RACGAP1, PAICS, BRWD1, TPST2, NUDCD1, ITPK1, KIF23, UMPS, GZMH, KIFC1, DLGAP5,
TMED10, GNA11, STK16, ATP13A3, ATAD1, MED28, CFAP20, KIF2A, STAT1, CTPS1, DRAP1, ATP9B, MIER2, RACK1, STIP1, ARMC8, ECE1, ENPP1, MYH11, MGST3, DMAC2, LRP4, THAP12, PDGFRB, SNRPD1,
TCTN3, WASHC5, TIMM17A, CNN2, WDHD1, KIF4A, DTX3L, PATL1, PNPT1, PTEN, RFC4, HNRNPU, KATNAL1, STMN1, GART, RAD51C, KIF2C, BIRC3, ABLIM1, KIF14, MARCHF7, DCTN2, CENPE, GABARAP, MRPL3,
CUL4B, CDCA2, THSD7A, SEMA5A, PIK3CA, MMP23B, ACTR1A, APOBEC3B, DKK3, SPART
